Organism: Homo sapiens
Source: Enrichr library PFOCR Pathways 2023
Set type: genes read from a pathway figure of a published paper
Resource: https://pfocr.wikipathways.org/

Genes (13):
- APP (amyloid beta precursor protein)
- SORT1 (sortilin 1)
- FHIP2A (FHF complex subunit HOOK interacting protein 2A)
- NENF (neudesin neurotrophic factor)
- RNASE11 (ribonuclease A family member 11 (inactive))
- CHAC2 (ChaC glutathione specific gamma-glutamylcyclotransferase 2)
- TBCC (tubulin folding cofactor C)
- NAALADL2 (N-acetylated alpha-linked acidic dipeptidase like 2)
- ST8SIA3 (ST8 alpha-N-acetyl-neuraminide alpha-2,8-sialyltransferase 3)
- FOS (Fos proto-oncogene, AP-1 transcription factor subunit)
- KRABD5 (KRAB domain containing 5)
- POMZP3 (POM121 and ZP3 fusion)
- ERAP1 (endoplasmic reticulum aminopeptidase 1)

Gene list: PMC5206652 F1
Study: PMC5206652
